microRNA: mmu-miR-12185-3p
Species: Mus musculus
Database: DIANA-TarBase v9

Targets supported by HITS-CLIP (1):
Chd7
